Set: bile acid transmembrane transporter activity (GO:0015125)
Species: Danio rerio
Database: FishEnrichr library GO Molecular Function 2018
Set type: genes annotated to a Gene Ontology molecular function

Genes (13):
LOC100334356, slco1f4, slco1f2, slc10a1, abcb11b, slco1f1, slc10a2, slco1c1, abcb11a, slc10a4, slco1e1, slco1d1, slco2b1
